# V$RP58 01

Organism: Homo sapiens
Source: Enrichr library Genome Browser PWMs
Set type: genes with a predicted binding motif of a transcription factor near the promoter
Resource: http://hgdownload.cse.ucsc.edu/goldenPath/hg18/database/

Genes (215):
ABLIM3, ABR, ACKR1, ACVR1, ADAMTS10, ADAMTS2, ADGRB3, ALPK1, AMD1, ANK2, ANKRD12, ANP32A, ARHGAP22, ARX, ASIC1, ASIC2, ATF3, ATOH7, ATOH8, ATP2A2, B3GALT2, B3GNT9, BLMH, BTBD3, C1orf116,
C1QTNF1, CA10, CABP7, CACNA1G, CACNA2D3, CACNB2, CACNG4, CALM1, CASC2, CBFA2T3, CCDC26, CD79B, CDC42EP2, CDH6, CILP, CLEC14A, CMKLR1, CNIH2, CNOT12, CNPY3, CNTN2, COL16A1, COL3A1, COL7A1, COLEC12,
CREB3L2, CYRIA, DAPK1, DHX30, DLG3, DLX5, DMD, DNAJC11, DNAJC5B, DTX2, EGFL6, EPHA7, ERG, ERN1, EXOSC6, EYA1, FAM180A, FGF10, FGF20, FGF7, FGF9, FLJ43855, FLJ45832, FMNL3, FOXN3,
FOXP1, FOXP2, GAS7, GFPT2, GFRA3, GGCX, GIGYF2, GLRA1, GPSM2, GRIN2D, HABP2, HELZ2, HGF, HOXA3, HOXC12, HOXC4, HSPB7, IGF1, INHA, ITGA8, KATNA1, KERA, KIF21A, KLF13, KLF5,
LBX1, LENG9, LINC01138, LIX1, LMO3, LOC113251, LOC83468, LRP5, LRRC1, LRRC42, LRRTM3, LRTM1, LTBP1, LUC7L3, MAGED1, MBNL2, MKRN4P, MOAP1, MRGPRF, MYL3, NAV1, NEUROG3, NKX2-2, NR3C1, NR4A2,
NRGN, NTN1, NTRK2, NUAK1, NXPH3, NXPH4, OLFML1, OMA1, ONECUT1, ONECUT2, PACRG, PALM2AKAP2, PARP8, PCDH1, PCOLCE, PDE10A, PDGFB, PHLDB1, PHOX2B, PIK3IP1, PITX3, PLPP3, PMF1, PNMA1, PODN,
POU3F4, POU4F1, PPM1B, PPP1R9B, PPP4R3C, PPRC1, PRG4, PRICKLE1, PRKACA, PRKN, PROK2, PTCH2, PTK7, RAB11FIP2, RAB6A, RAG2, RARG, RBFOX1, RBMS1, RCOR2, RDH5, RIMS2, RNF216, RUNX1, S1PR2,
SCGN, SCN2B, SEMA6D, SEPTIN3, SH3GLB2, SHOX2, SIPA1, SLC26A7, SLC4A1, SND1, SORBS1, SPRED2, SPTB, SRPX2, TAC1, TBPL1, TCF12, TFAP4, TGFB3, TGFBR2, TLL1, TLR7, TMEM59L, TNFAIP8, TNNI2,
TNNI3K, TNS1, TP53INP2, TP63, TRIM37, TSC22D3, TSKU, UBQLNL, UBTF, WNT2, WNT2B, WNT9A, XKRX, ZBTB18, ZEB2
